# preoptic area

Organism: Danio rerio
Source: FishEnrichr library Phenotype GeneRIF Predicted zscore
Set type: genes predicted for the term from their co-expression with genes already linked to it

Genes (62):
- en2a (engrailed homeobox 2a)
- nkx6-1 (NK6 homeobox 1)
- nxph1 (neurexophilin 1)
- ebf3a (EBF transcription factor 3a)
- pitx3 (paired-like homeodomain 3)
- nr2e1 (nuclear receptor subfamily 2, group E, member 1)
- kidins220b (kinase D interacting substrate 220b)
- six3b (SIX homeobox 3b)
- otpa (orthopedia homeobox a)
- slc6a5 (solute carrier family 6 member 5)
- evx2 (even-skipped homeobox 2)
- dla (deltaA)
- mab21l1 (mab-21-like 1)
- nr2f2 (nuclear receptor subfamily 2, group F, member 2)
- prdm12b (PR domain containing 12b)
- gap43 (growth associated protein 43)
- tcf7l2 (transcription factor 7 like 2)
- ncam1a (neural cell adhesion molecule 1a)
- dpysl3 (dihydropyrimidinase like 3)
- nr2f1a (nuclear receptor subfamily 2, group F, member 1a)
- six3a (SIX homeobox 3a)
- sox11a (SRY-box transcription factor 11a)
- nes (nestin)
- cacng2a (calcium voltage-gated channel auxiliary subunit gamma 2a)
- cacna1aa (calcium voltage-gated channel subunit alpha1 Aa)
- otx2b (orthodenticle homeobox 2b)
- elocb (elongin C paralog b)
- ptmab (prothymosin alpha b)
- shox2 (shox homeobox 2)
- tmsb4x (thymosin beta 4 X-linked)
- ntn1b (netrin 1b)
- sox5 (SRY-box transcription factor 5)
- tnnt3a (troponin T type 3a (skeletal, fast))
- vamp2 (vesicle-associated membrane protein 2)
- irx4a (iroquois homeobox 4a)
- fzd3a (frizzled class receptor 3a)
- appa (amyloid beta precursor protein a)
- ascl1b (achaete-scute family bHLH transcription factor 1b)
- cntn2 (contactin 2)
- sox4a (SRY-box transcription factor 4a)
- tbx2a (T-box transcription factor 2a)
- arxa (aristaless related homeobox a)
- isl2a (ISL LIM homeobox 2a)
- tox (thymocyte selection-associated high mobility group box)
- neurog1 (neurogenin 1)
- hsp90aa1.2 (heat shock protein 90 alpha family class A member 1, tandem duplicate 2)
- bhlhe22 (basic helix-loop-helix family, member e22)
- isl1a (ISL LIM homeobox 1a)
- ascl1a (achaete-scute family bHLH transcription factor 1a)
- pax6a (paired box 6a)
- gsk3ab (glycogen synthase kinase 3 alpha b)
- dbx1b (developing brain homeobox 1b)
- plxna2 (plexin A2)
- otpb (orthopedia homeobox b)
- shox (shox homeobox)
- vsx1 (visual system homeobox 1 homolog, chx10-like)
- nkx6-2 (NK6 homeobox 2)
- eno2 (enolase 2)
- tbcd (tubulin folding cofactor D)
- hmx1 (H6 family homeobox 1)
- chn1 (chimerin 1)
- ptmaa (prothymosin alpha a)
